Organism: Homo sapiens
Source: Harmonizome
Sets of genes/proteins extracted from pathway figures in research publications using optical character recognition, updated for 2024

CD44, NANOG, PDCD4, STAT3, XIAP (PMC3179812__F6; Stem Cell Marker (Nanog) and Stat-3 Signaling Promote MicroRNA-21 Expression and Chemoresistance in Hyaluronan/CD44-activated Head and Neck Squamous Cell Carcinoma Cells (Pathway Figure Optical Character Recognition, ))
APC, ATM, ATR (PMC2715245__F7; Comparison of models for FRAXA and APC-inducible chromosome fragility (Pathway Figure Optical Character Recognition, ))
BAX, BNIP3, SDHA, XIAP (PMC3109273__F1; Host cell death pathways targeted by L (Pathway Figure Optical Character Recognition, ))
IRF3, MAVS, TLR3 (PMC3169542__F7; Disruption of TLR3 Signaling Due to Cleavage of TRIF by the Hepatitis A Virus Protease-Polymerase Processing Intermediate, 3CD (Pathway Figure Optical Character Recognition, ))
CDC42, EPHA5, PI3 (PMC2930854__F10; Ephrin-A5 and EphA5 Interaction Induces Synaptogenesis during Early Hippocampal Development (Pathway Figure Optical Character Recognition, ))
ASIP, MC1R, TYRP1 (PMC2784308__F1; An illustration of the MC1R pigmentation pathway and the loci implicated in melanoma risk (Pathway Figure Optical Character Recognition, ))
BAD, BAX, BID, FAS, FASLG (PMC3182268__F1; Apoptotic pathway to cell death from the perspective of the Bcl-2 family of proteins.1, The intrinsic pathway is initiated by various signals, principally extracellular stimuli (Pathway Figure Optical Character Recognition, ))
CAV1, ORAI1, STIM1, TRPC1 (PMC3230512__F1; Model showing the various molecular components associated with the store-operated calcium entry pathway (Pathway Figure Optical Character Recognition, ))
MTOR, PTEN, TSC1, TSC2 (PMC2994272__F8; Carnosol in human prostate cancer PC3 cell line (Pathway Figure Optical Character Recognition, ))
GRB2, JAK2, PDK1, PRL, PRLR (PMC3156300__F9; Prolactin-Stimulated Activation of ERK1/2 Mitogen-Activated Protein Kinases is Controlled by PI3-Kinase/Rac/PAK Signaling Pathway in Breast Cancer Cells (Pathway Figure Optical Character Recognition, ))
CP, FAS, SHE, STAT3, TH, TRA (PMC2784807__F1; IL-10 and IL-6 signaling pathways among 2,102 DEG due to IMI with Streptococcus uberis (Pathway Figure Optical Character Recognition, ))
GHR, IGF1, IGF1R, IRS1, RHEB (PMC3250080__F1; CR-associated signaling and some of its key players (Pathway Figure Optical Character Recognition, ))
BAX, BID, FAS, GPX1 (PMC3159114__F10; Role of GPx-1 in modulating apoptosis (Pathway Figure Optical Character Recognition, ))
CD14, MT-CO2, MYD88, TLR4, TNF (PMC2795398__F1; Endotoxin binds to CD14 and Toll-like receptor 4 (TLR4) on the surface of monocytes and endothelial cells (Pathway Figure Optical Character Recognition, ))
DES, GPAT3, PC, PEMT, PGP, SMS (PMC3199966__F1; Schematic biosynthetic pathways for the major phospholipid (Kennedy Pathway) and sphingolipid classes biosynthesized in mammalian cells and observed in MALDI IMS of mammalian tissues (Pathway Figure Optical Character Recognition, ))
CP, MADD, RHOA, RPS24 (PMC3110886__F4; Functional analyses of differentially expressed predicted targets of significantly altered microRNAs (Pathway Figure Optical Character Recognition, ))
CYP27A1, CYP7A1, CYP7B1, CYP8B1 (PMC2739756__F1; Bile acid synthesis (Pathway Figure Optical Character Recognition, ))
BMP4, GDNF, LHX1, SMAD4, SRC (PMC2766659__F4; Signaling molecules and pathways regulating the fate of spermatogonial stem cells (Pathway Figure Optical Character Recognition, ))
IL16, IL1B, TLR4 (PMC3023527__F7; Schematic summary of the results showing the consequences of mPGES-1 mediated PGE2synthesis for LPS-induced neuroinflammation (Pathway Figure Optical Character Recognition, ))
AKT2, CDK2, GSK3B, MTOR, SKP2, TSC2 (PMC3031501__F8; Ablation of Akt2 Induces Autophagy through Cell Cycle Arrest, the Downregulation of p70S6K, and the Deregulation of Mitochondria in MDA-MB231 Cells (Pathway Figure Optical Character Recognition, ))
CP, NPM1, SPZ1 (PMC3027158__F8; Ingenuity network predicted for genes that were both hypomethylated and increased in expression in zebrafish HCC (shaded red) (Pathway Figure Optical Character Recognition, ))
ATM, H2AX, MDM2, RAD50 (PMC2841329__F1; Model for the role of ΔNp73B in the DDR (Pathway Figure Optical Character Recognition, ))
COCH, MT-CO1, LTA, PGD, PGF (PMC3191732__F1; Cyclooxygenase pathway of AA metabolism (Pathway Figure Optical Character Recognition, ))
SMAD2, SMAD3, SMAD4, SMAD7 (PMC2834552__F11; Schematic diagram of AGE-induced CTGF expression is shown (Pathway Figure Optical Character Recognition, ))
BAX, BID, FADD (PMC2747759__F1; Monoclonal antibodies in the treatment of pancreatic cancer (Pathway Figure Optical Character Recognition, ))
ACE, ACE2, MLN, STAT3 (PMC3075080__F3; Proposed ACE2/ANG-(1-7)/Mas signaling pathways in the central nervous system (Pathway Figure Optical Character Recognition, ))
BID, FADD, FAS, FASLG (PMC2908610__F1; Death receptor pathway via Fas ligand and Fas receptor (Pathway Figure Optical Character Recognition, ))
SMAD2, SMAD4, TF (PMC3081620__F1; Representative cascade of the TGFB pathway (Pathway Figure Optical Character Recognition, ))
BNIP3, RHEB, TSC1, TSC2 (PMC2854204__F1; TOR-dependent control of autophagy: biting the hand that feeds (Pathway Figure Optical Character Recognition, ))
AIM2, IL33, IRF7, POLI, POLL (PMC3236216__F5; Distinct Peripheral Blood RNA Responses to Salmonella in Pigs Differing in Salmonella Shedding Levels: Intersection of IFNG, TLR and miRNA Pathways (Pathway Figure Optical Character Recognition, ))

Collection: PFOCR Pathway Figure Associations 2024
